PMC9928866-Table1.DOCX-9-EN1 2 EN1
Homo sapiens, Enrichr library Rummagene transcription factors

Study: PMC9928866
Set type: gene sets mined from supplementary tables of open-access papers
Resource: https://rummagene.com/

Genes (14):
- CREB1 (cAMP responsive element binding protein 1)
- NFATC1 (nuclear factor of activated T cells 1)
- TCF12 (transcription factor 12)
- E4F1 (E4F transcription factor 1)
- ZEB1 (zinc finger E-box binding homeobox 1)
- TCF3 (transcription factor 3)
- GTF2IRD1 (GTF2I repeat domain containing 1)
- ATF6 (activating transcription factor 6)
- MAFA (MAF bZIP transcription factor A)
- CTCF (CCCTC-binding factor)
- BRCA1 (BRCA1 DNA repair associated)
- TERF1 (telomeric repeat binding factor 1)
- HINFP (histone H4 transcription factor)
- E2F1 (E2F transcription factor 1)
